Organism: Homo sapiens
Source: Harmonizome dataset GeneRIF Biological Term Annotations
Set type: biological term
Association: gene-biological term associations from literature-supported statements describing functions of genes
Measurement: association by literature curation

Genes (9):
PMS2, CYP11B1, RBAK, KCNJ5, CYP11B2, GNA12, NR4A1, AGTR1, MEN1

Gene set: hyperaldosteronism
An adrenal gland hyperfunction disease that results in the overproduction of aldosterone by the adrenal glands. (Human Disease Ontology, DOID_446)
